Organism: Drosophila melanogaster
Source: FlyBase phenotype annotations (phenotypic class, or the anatomical structure affected)

Genes whose perturbation gives this phenotype (16):
- mnb (minibrain): mnb<1> (third instar larval stage) PMID:27510975; mnb<2> (third instar larval stage) PMID:27510975; mnb<EY14320> (third instar larval stage) PMID:27510975
- l(3)mbt (lethal (3) malignant brain tumor): l(3)mbt<ts1> (heat sensitive) PMID:8507589; l(3)mbt<ts1> (third instar larval stage) PMID:21857667
- N (Notch): N<55e11> (somatic clone) PMID:21146517; N<l1N-ts1> (heat sensitive) PMID:21146517
- Su(H) (Suppressor of Hairless): Su(H)<del47> (somatic clone) PMID:21146517
- Smox (Smad on X): Smox<MB388> PMID:18171686
- Delta (delta): Delta<RevF10> (somatic clone) PMID:21146517
- Treh (Trehalase): Treh<18> (third instar larval stage) PMID:25003205; Treh<41> (third instar larval stage) PMID:25003205
- dock (dreadlocks): dock<04723> PMID:8646773
- numb (numb): numb<UAS.cWa> (somatic clone, third instar larval stage) PMID:16508311; numb<15> (somatic clone, third instar larval stage) PMID:16508311
- Optix (optix): Optix<1> (late third instar larval stage, somatic clone) PMID:25074684
- not (non-stop): not<1> (precursor) PMID:7857635; not<02069> (precursor) PMID:7857635
- RPA2 (Replication protein A2): RPA2<KG00759> (somatic clone) PMID:23407946
- diva (divagari): diva<1> (precursor) PMID:7857635; diva<2> (precursor) PMID:7857635
- disco (disconnected): disco<1> PMID:36135799
- shg (shotgun): shg<1> (late third instar larval stage, somatic clone) PMID:25074684
- RPA3 (Replication protein A3): RPA3<G0241> (somatic clone) PMID:23407946

Further genes annotated to more specific terms (2):
hh, eya

Phenotype: larval outer optic anlage
The lateral, outer layer of the larval optic lobe. It consists of neuroepithelial cells (and later of proliferating neuroblasts) that will give rise to the neurons of the adult lamina and outer medulla. By the late first instar, it is dome shaped and perforated at its center by a pore, through which axons of the optic stalk pass (Meinertzhagen and Hanson, 1993). Some of these axons form synapses in the larval optic neuropil, which is largely within this pore (Sprecher et al., 2011). It becomes distinguished from the inner optic anlage during the second half of the first instar period (Meinertzhagen and Hanson, 1993). In the third instar, neuroepithelial cells in the medial region give rise to neuroblasts that divide asymmetrically to generate the adult optic lobe neurons. This anlage is patterned by expression of Optix and Vsx1 in complementary regions (Gold and Brand, 2014).
Identifier: FBbt:00001933
Synonyms: embryonic/larval outer optic anlage; OOA
Parent terms: is a larval optic anlage
Child terms with annotated genes: outer optic anlage neuroblast (2)
